Organism: Rattus norvegicus
Source: miEAA, miRBase Seed family mature

microRNAs (1):
rno-miR-876

microRNA set: GGAUUUC
